# TCF23 (transcription factor 23)

Organism: Homo sapiens
Source: ChEA3 tissue library, muscle
Content: genes co-expressed with the factor in samples of this tissue

Co-expressed genes (300):
SLC35E3, RP11-111M22.2, ZNF793, NCMAP, RP11-307A17.2, CA5A, HYKK, HINFP, LRRC57, ZNF527, OR7D2, MTO1, ZC3H12D, SSTR2, SLC27A5, FAM221A, ZNF506, CATSPERG, IKZF3, RPS6KA5, HCAR1, PEX26, RP1-76C18.1, YWHAQP5, PLEKHD1,
C2orf81, KIR3DX1, GABPB2, MCF2L2, CCL22, MYO15A, SPN, SLC14A2, ZBTB25, TMEM236, EFCAB3, AC008072.1, RASEF, RPAP2, ZNF26, GFI1B, PDE6A, CHST12, ATP9B, SH2D3A, NOPCHAP1, TMEM192, ZNF713, CYP3A5, OLA1P3,
CCDC30, DLEU1, FAM228B, ZNF101, AKR1B15, RP11-169L17.3, CEACAM22P, C4BPB, KIF6, NPFFR1, NIBAN3, RP11-455G16.1, P2RX5-TAX1BP3, ZBTB8B, RP11-386I23.1, ACBD7, ZNF562, C15orf40, SHPRH, TSPAN10, LRRTM4, ZNF891, TPH2, PLPP2, TSLIG3C,
SLFN12L, ZNF493, RDH16, INO80C, ZNF445, CCDC125, RP11-74M13.4, WDR31, ADAMTSL3, ZNF347, CTCFL, ZNF674, FRK, GOLGA8R, RP11-9J18.1, PPP5D1P, FAM227A, RP11-10O17.1, RP11-551L14.4, HELB, ZNF383, AL023806.1, ZNF471, C12orf76, FAM47E,
MARVELD3, FAM241A, RP11-124L9.2, RP11-536C10.3, ERVW-1, KIAA1328, ALG11, CYB5R5, CAPS, METTL2B, SFXN2, RNFT2, UPB1, SLC26A8, GLB1L3, AC110926.4, WDPCP, MTCO1P25, TEX9, WNT9B, FSIP2, GRM6, RP1L1, RP11-47I22.4, RILPL2,
LCLAT1, ZKSCAN3, BCAS3, ORC4, SPATA6L, RP11-58E21.1, ANKLE1, BCL2L14, KLRD1, C12orf60, CLN3, CATSPER2, GSTO2, ZFP14, ADGRF1, KPNA5, DISP2, SLC19A4P, GALR1, HAP1, MTRFR, ANXA13, MPLKIP, TMC2, CTD-2554C21.2,
IDO2, SIGLEC8, ZNF382, RP11-44F14.1, RP5-1000K24.2, SLC5A5, RBM28, CLN5, ZNF670-ZNF695, HLA-DQA1, SULT1B1, SPEF2, RP11-226E21.4, CRYBB2P1, SLC37A2, UNC80, CA6, STK33, NANOG, ZNF429, ZNF519, WHAMMP2, KYNU, ZNF546, RNF125,
PARP15, CMSS1, PAAF1, NANOGP1, MOBP, CDKL5, CYP4F8, POU5F2, NEDD4, CYB5R4, KLF8, NWD1, ASB3, INTU, ZSCAN30, WDR93, TCAF2, MACROD2, TMEM212, PINLYP, PGBD2, LINC02898, KIAA2012, AL354822.1, DPY19L2P2,
SACK1F, SPINK9, CASP10, SPIB, ZNF431, PXMP4, ITK, IYD, ZNF780A, CEP43, GPALPP1, ASTN2, PTH2R, MSANTD1, ABCC9, REDIC1, MLANA, IGFL4, PCDHA4, ZNF200, AC073065.3, OPHN1, FOXL2NB, KLHL6, SFT2D2,
FGF13, C4orf36, CFAP69, ACSM2A, WHAMMP3, MIPOL1, FRRS1L, PDE12, FBXO48, LY9, TTC7B, ZDHHC15, SPP2, FBXO15, DNAAF1, SNX29P2, ZNF774, GPR82, SLC22A25, CCDC122, FMO5, NFX1, LRRC74B, ATXN3, ODF2L,
WTIP, SCART1, TOGARAM2, GPLD1, ZNF788P, RAD51D, BCAS4, MYT1L, LILRA2, EFCAB11, LAIR1, MRPS17P1, IL12RB1, RP11-1016B18.1, STK3, XPNPEP3, ZNF37A, USP8, APOL4, RP11-809N15.3, CA5B, LYPD5, EYS, ZNF426, BLOC1S6,
ZNF70, ZNF169, ZNF280D, SLC6A20, ADH4, ACOT11, BORCS8, ADAM32, FUT1, CCDC148, CCDC171, CFAP54, HLA-L, NXNL2, FTO, ZNF19, KCNB1, C2orf92, SRD5A1, CYP1A2, SZT2, SCAI, HTRA4, SULT1C5P, KCTD19
